GO term: DNA replication-dependent chromatin assembly
Species: Homo sapiens
Database: Gene Ontology annotations
Description: The formation of nucleosomes on newly synthesized DNA, coupled to strand elongation.
Identifier: GO:0006335
Parent terms: is a chromatin organization
Aspect: biological process
Evidence codes: IBA biological aspect of ancestor; IDA direct assay; IEA electronic annotation; ISS sequence or structural similarity

Genes annotated directly (9):
- HAT1 (histone acetyltransferase 1): involved in, IDA PMID:14718166
- ASF1B (anti-silencing function 1B histone chaperone): involved in, IDA PMID:14718166; IBA; IEA
- NASP (nuclear autoantigenic sperm protein): acts upstream of or within, ISS | involved in, IDA PMID:14718166; ISS; IBA
- ASF1A (anti-silencing function 1A histone chaperone): involved in, IDA PMID:14718166; IBA; IEA
- UBN1 (ubinuclein 1): involved in, IDA PMID:14718166
- CABIN1 (calcineurin binding protein 1): involved in, IDA PMID:14718166
- RBBP4 (RB binding protein 4, chromatin remodeling factor): involved in, IDA PMID:14718166; IDA PMID:8858152; IDA PMID:9614144
- CHAF1B (chromatin assembly factor 1 subunit B): involved in, IDA PMID:14718166; IDA PMID:8858152; IDA PMID:9614144; IEA
- CHAF1A (chromatin assembly factor 1 subunit A): involved in, IDA PMID:14718166; IDA PMID:8858152; IDA PMID:9614144; IBA

Complexes and other annotated entities (1):
- Chromatin assembly factor 1 complex: involved in, IDA PMID:9614144
